Mebendazole
Homo sapiens, Harmonizome dataset CTD Gene-Chemical Interactions

A carbamate ester that is methyl 1H-benzimidazol-2-ylcarbamate substituted by a benzoyl group at position 5. (Chemical Entities of Biological Interest Ontology, CHEBI_6704)

Link: http://ctdbase.org/detail.go?type=chem&acc=D008463
Set type: chemical
Association: gene-chemical associations by manual literature curation
Measurement: association by literature curation

Genes (15):
- IL6R (interleukin 6 receptor)
- BAX (BCL2 associated X, apoptosis regulator)
- MAPK1 (mitogen-activated protein kinase 1)
- MAPK8 (mitogen-activated protein kinase 8)
- CXCL8 (C-X-C motif chemokine ligand 8)
- MAPK9 (mitogen-activated protein kinase 9)
- TNF (tumor necrosis factor)
- MAPT (microtubule associated protein tau)
- BCL2 (BCL2 apoptosis regulator)
- CYP1A1 (cytochrome P450 family 1 subfamily A member 1)
- VEGFA (vascular endothelial growth factor A)
- CYP1A2 (cytochrome P450 family 1 subfamily A member 2)
- CCL2 (C-C motif chemokine ligand 2)
- GSTP1 (glutathione S-transferase pi 1)
- MAPK3 (mitogen-activated protein kinase 3)
